IL4
Homo sapiens, Harmonizome dataset MSigDB Cancer Gene Co-expression Modules

interleukin 4. The protein encoded by this gene is a pleiotropic cytokine produced by activated T cells. This cytokine is a ligand for interleukin 4 receptor. The interleukin 4 receptor also binds to IL13, which may contribute to many overlapping functions of this cytokine and IL13. STAT6, a signal transducer and activator of transcription, has been shown to play a central role in mediating the immune regulatory signal of this cytokine. This gene, IL3, IL5, IL13, and CSF2 form a cytokine gene cluster on chromosome 5q, with this gene particularly close to IL13. This gene, IL13 and IL5 are found to be regulated coordinately by several long-range regulatory elements in an over 120 kilobase range on the chromosome. Two alternatively spliced transcript variants of this gene encoding distinct isoforms have been reported. [provided by RefSeq, Jul 2008] (NCBI Entrez Gene Database, 3565)

Link: http://www.broadinstitute.org/gsea/msigdb/cards/MORF_IL4
Set type: co-expressed gene
Association: gene-gene associations by co-expression of genes across collections of microarray samples
Measurement: gene expression by microarray or RNA-seq

Genes (195):
GNG4, ATP8B1, SLC14A2, NR3C2, PSG1, CPB2, OTC, SPAG11B, ST8SIA1, THPO, TBX19, NCKIPSD, GPR15, RBMS3, TNIK, MAGEA9, NOS2, CDH8, MAGI1, PHOX2B, MINDY2, ATP10B, IL3, SEMA6A, SLC15A1,
UBE4B, POLR1HASP, FGF2, KLRC4, THRA, FLJ16124, AKAP3, VIP, SOCS6, SLC6A2, PVR, PNLIPRP2, CSRP3, TSPYL1, KCNA5, ZNF132, SLC17A1, ADAMTSL3, TTTY1, CCIN, EXOC4, GCM1, ATP8A2, DDI2, CRHR1,
SFRP4, CAMK4, P2RY10, RXRG, PSD, SIX6, ADAM20, TLL1, IFNA14, IFNA1, RB1CC1, ZBTB14, DGCR5, C6, GJB5, OR10H3, SERPINA4, PCM1, JADE3, COL19A1, HOXB7, EDIL3, SLC46A3, FSHR, DOK5,
SPRR2C, KRT2, HOXC11, COLGALT2, RNF24, NTNG2, ANXA10, PHLDB1, BRD4, ZSCAN26, HCRTR2, TBXT, SULT4A1, LECT2, ZNF157, ITGBL1, NHEJ1, FOSL1, CCL16, AIM2, CEP162, STXBP5L, EDN3, PLXNA3, B4GALT6,
COL8A1, CCR3, PPM1E, MAP2K7, PTPRS, SRPK3, HTR1E, ZNF202, PDE6A, ECM2, STAC, GCA, PHF10, NPAS2, DEPDC5, SLC16A5, MAP2K6, SUPT3H, MDM2, FAM153B, ATXN3, PCDHB17P, MLLT10, PLPPR4, ENOX2,
ABO, CDH4, TNK1, AMMECR1, ATF6B, IFNW1, ROR2, ABCB1, GRIK1, APOBEC1, REPS2, JRKL, LILRA1, MAGEA8, LRP4, NPFF, GLRA3, DMD, PDE4D, MPP3, RYR3, CA3, KRT34, CMKLR2, ATF2,
MPZL1, HNF1A, OR2B6, PART1, ELL2, MID2, IL7, TACC2, TENM4, DNAJC22, PAX7, SOAT2, SLC6A4, NEB, F2RL1, CDC73, GPR171, CCN6, GABRB2, POU6F2, CALN1, FZD5, PAX6, CADM4, ATP2B2,
GZMH, FGA, LGI1, TRIO, SLC17A7, GPR19, IL4, RAC3, KPNA1, DRD1, DRC3, MYH2, CDKL5, CTSB, ATP4B, RAD51D, PDCD1, LDB3, IPO9, LILRA4
